# PD134849

Organism: Homo sapiens
Source: Probes & Drugs

Targets (5):
- PLG (plasminogen): biochemical pActivity 7.43
- F10 (coagulation factor X): covalent; biochemical pActivity 4.47
- PLAT (plasminogen activator, tissue type): biochemical pActivity 6.55
- F2 (coagulation factor II, thrombin): biochemical pActivity 6.11
- PLAU (plasminogen activator, urokinase): covalent; biochemical pActivity 8.43
